hsa-miR-657
Homo sapiens, Harmonizome dataset MiRTarBase microRNA Targets

microRNA 657. microRNAs (miRNAs) are short (20-24 nt) non-coding RNAs that are involved in post-transcriptional regulation of gene expression in multicellular organisms by affecting both the stability and translation of mRNAs. miRNAs are transcribed by RNA polymerase II as part of capped and polyadenylated primary transcripts (pri-miRNAs) that can be either protein-coding or non-coding. The primary transcript is cleaved by the Drosha ribonuclease III enzyme to produce an approximately 70-nt stem-loop precursor miRNA (pre-miRNA), which is further cleaved by the cytoplasmic Dicer ribonuclease to generate the mature miRNA and antisense miRNA star (miRNA*) products. The mature miRNA is incorporated into a RNA-induced silencing complex (RISC), which recognizes target mRNAs through imperfect base pairing with the miRNA and most commonly results in translational inhibition or destabilization of the target mRNA. The RefSeq represents the predicted microRNA stem-loop. [provided by RefSeq, Sep 2009] (NCBI Entrez Gene Database, 724027)

Link: http://mirtarbase.mbc.nctu.edu.tw/php/detail.php?mirtid=MIRT000578
Set type: microRNA
Association: target gene-microRNA associations from low-throughput or high-throughput microRNA targeting studies
Measurement: association by data aggregation

Genes (3):
- IGF2R (insulin like growth factor 2 receptor)
- CDKN1A (cyclin dependent kinase inhibitor 1A)
- TLE1 (TLE family member 1, transcriptional corepressor)
